CBFA2T2 (CBFA2/RUNX1 partner transcriptional co-repressor 2)
Homo sapiens, RegNetwork

Targets (11):
ATN1, CBFA2T3, CBFB, MDFI, NCOR1, NCOR2, NTAQ1, RERE, RUNX1, SIN3A, ZNF652
